Organism: Saccharomyces cerevisiae S288C
Source: Saccharomyces Genome Database phenotype annotations

Genes whose perturbation gives this phenotype (1):
- CIR1 (Cir1p): null, classical genetics, cells display increased peroxisomal proliferation PMID:21253464

Phenotype: peroxisomal morphology: abnormal (antimycin A)
Parent terms: is a peroxisomal morphology: abnormal
